Phenotype: skeletal muscle cell
Organism: Danio rerio
Source: ZFIN single-gene phenotypes, by affected structure or process
Aspect: zebrafish anatomy
Identifier: ZFA:0009115
Synonyms: skeletal muscle fiber
Parent terms: is a striated muscle cell; part of skeletal muscle
Child terms with annotated genes: slow muscle cell (101); fast muscle cell (89)

Genes whose perturbation gives this phenotype (102):
- mymk (myomaker, myoblast fusion factor): (mitochondrion spatial pattern) nei007Tg + MO2-mymk (AB) ZDB-PUB-191212-37; (mitochondrion aggregated) nei007Tg + MO2-mymk (AB) ZDB-PUB-191212-37; (nucleus decreased amount) mymk<mb14/mb14> ZDB-PUB-181127-56; 7 more
- cavin1a (caveolae associated protein 1a): (caveola decreased amount) WT + MO1-cavin1a ZDB-PUB-150903-6; (membrane convolute) WT + MO1-cavin1a ZDB-PUB-150903-6; (endosome increased amount) WT + MO1-cavin1a ZDB-PUB-150903-6
- bin1b (bridging integrator 1b): (T-tubule morphology) AB + MO2-bin1b ZDB-PUB-230720-91; (disorganized) AB + MO1-bin1b ZDB-PUB-230720-91; (T-tubule morphology) AB + MO1-bin1b ZDB-PUB-230720-91; 7 more
- b3galnt2 (beta-1,3-N-acetylgalactosaminyltransferase 2): (disorganized) WT + MO1-b3galnt2 + MO4-tp53 ZDB-PUB-130313-10
- atoh8 (atonal bHLH transcription factor 8): (disorganized) AB + MO1-atoh8 + MO5-tp53 ZDB-PUB-100614-28
- gne (glucosamine (UDP-N-acetyl)-2-epimerase/N-acetylmannosamine kinase): (undulate) WT + MO2-gne ZDB-PUB-140410-12
- cct5 (chaperonin containing TCP1, subunit 5 (epsilon)): (skeletal muscle myofibril decreased amount) cct5<tf212b/tf212b> ZDB-PUB-180111-12; (skeletal muscle myofibril decreased amount) cct5<hi2972bTg/hi2972bTg> ZDB-PUB-180111-12; (skeletal muscle myofibril decreased amount) cct5<tf212b/tf212b>; pc21Tg; pc22Tg ZDB-PUB-180111-12; 1 more
- lrrc39 (leucine rich repeat containing 39): (sarcomere morphology) WT + MO2-lrrc39 ZDB-PUB-101004-11; (M band morphology) WT + MO2-lrrc39 ZDB-PUB-101004-11
- ttn.1 (titin, tandem duplicate 1): (Z disc disorganized) WT + MO2-ttn.1 ZDB-PUB-061229-5; (A band disorganized) WT + MO2-ttn.1 ZDB-PUB-061229-5; (nucleus shape) TL + MO4-ttn.1 ZDB-PUB-070813-8; 3 more
- tur: (myofibril disorganized) tur<ta86a/ta86a> ZDB-PUB-970210-34
- ccn6 (cellular communication network factor 6): (irregular spatial pattern) AB + MO3-ccn6 ZDB-PUB-210302-9; (proton-transporting ATP synthase complex decreased amount) AB + MO3-ccn6 ZDB-PUB-210302-9; (respiratory chain complex I decreased amount) AB + MO3-ccn6 ZDB-PUB-210302-9; 2 more
- bmpr1ba (bone morphogenetic protein receptor type 1Ba): (differentiated) WT + MO2-bmpr1ba ZDB-PUB-110131-22
- sgcd (sarcoglycan, delta (dystrophin-associated glycoprotein)): (sarcomere organization quality) sgcd<ia401/ia401> ZDB-PUB-230827-52; (sarcoplasmic reticulum dilated) sgcd<ia401/ia401> ZDB-PUB-230827-52; (disorganized) sgcd<ia401/ia401> ZDB-PUB-230827-52; 5 more
- srpk3 (SRSF protein kinase 3): (sarcomere structure) srpk3<sa18907/sa18907> ZDB-PUB-240303-1
- strn3 (striatin, calmodulin binding protein 3): (Z disc increased width) strn3<pc45/pc45> (TU) ZDB-PUB-220624-17; (striated muscle thin filament disorganized) strn3<pc45/pc45>; pc21Tg; pc22Tg ZDB-PUB-220624-17; (sarcomere organization decreased process quality) strn3<pc45/pc45> (TU) ZDB-PUB-220624-17
- ttn.2 (titin, tandem duplicate 2): (Z disc disorganized) WT + MO2-ttn.2 ZDB-PUB-061229-5; (A band disorganized) WT + MO2-ttn.2 ZDB-PUB-061229-5
- capzb (capping actin protein of muscle Z-line subunit beta): (decreased amount) capzb<hi1858bTg/hi1858bTg>; pc21Tg ZDB-PUB-160114-5
- col6a1 (collagen, type VI, alpha 1): (mitochondrion increased amount) AB + MO1-col6a1 ZDB-PUB-100330-28; (sarcolemma structure) AB + MO2-col6a1 ZDB-PUB-100330-28; (sarcolemma structure) AB + MO1-col6a1 ZDB-PUB-100330-28; 6 more
- six1a (SIX homeobox 1a): (irregular spatial pattern) WT + MO2-six1a ZDB-PUB-140513-339; (apoptotic process increased process quality) WT + MO2-six1a ZDB-PUB-140513-339; (misaligned with skeletal muscle cell) WT + MO2-six1a ZDB-PUB-140513-339; 1 more
- fermt2 (FERM domain containing kindlin 2): (myofibril disorganized) WT + MO1-fermt2 ZDB-PUB-080124-8; (vacuolated) WT + MO1-fermt2 ZDB-PUB-080124-8
- pomt2 (protein-O-mannosyltransferase 2): (nucleus mislocalised) pomt2<zf3886/zf3886> (AB/TU) ZDB-PUB-221212-6; (size) pomt2<zf3886/zf3886> (AB/TU) ZDB-PUB-221212-6; (dystrophic) pomt2<zf3886/zf3886> (AB/TU) ZDB-PUB-221212-6
- cbfb (core-binding factor subunit beta): (has fewer parts of type skeletal muscle cell myosin filament) AB/TU + MO2-cbfb ZDB-PUB-100719-23
- popdc2 (popeye domain cAMP effector 2): (disorganized) WT + MO1-popdc2 ZDB-PUB-120202-12; (decreased mass) WT + MO1-popdc2 + MO2-popdc2 ZDB-PUB-120202-12; (disorganized) WT + MO1-popdc2 + MO2-popdc2 ZDB-PUB-120202-12
- ilk (integrin linked kinase): (detached from myoseptum) ilk<hu801/hu801> ZDB-PUB-120807-39; (actin cytoskeleton retracted) ilk<hu801/hu801> ZDB-PUB-080429-10
- dnm2a (dynamin 2a): (decreased amount) AB + MO4-dnm2a ZDB-PUB-160205-3; (disorganized) AB + MO4-dnm2a ZDB-PUB-160205-3; (disorganized) AB + MO3-dnm2a ZDB-PUB-160205-3; 8 more
- apobec2a (apolipoprotein B mRNA editing enzyme catalytic subunit 2a): (increased length) AB + MO2-apobec2a ZDB-PUB-100511-4
- vcp (valosin containing protein): (Z disc malformed) WT + MO4-vcp ZDB-PUB-180717-4
- neb (nebulin): (Z disc disorganized) neb<sa15371/sa15371> ZDB-PUB-240318-1; (sarcomere disorganized) neb<sa11973/sa11973> ZDB-PUB-240318-1; (broken) neb<sa906/sa906> ZDB-PUB-180601-1; 50 more
- mfn2 (mitofusin 2): (myofibril decreased thickness) WT + MO1-mfn2 ZDB-PUB-101027-4; (myofibril disorganized) WT + MO1-mfn2 ZDB-PUB-101027-4
- buf: (sarcomere disorganized) buf<ts246/ts246> ZDB-PUB-970210-34; (sarcomere decreased size) buf<ts246/ts246> ZDB-PUB-970210-34; (sarcomere decreased size) buf<ts215/ts215> ZDB-PUB-970210-34; 7 more
- cacnb1 (calcium voltage-gated channel auxiliary subunit beta 1): (T-tubule decreased amount) cacnb1<mi90/mi90> ZDB-PUB-170712-3; (longitudinal sarcoplasmic reticulum increased amount) cacnb1<mi90/mi90> ZDB-PUB-170712-3
- washc4 (WASH complex subunit 4): (has fewer parts of type skeletal muscle cell skeletal muscle myofibril) WT + MO1-washc4 ZDB-PUB-180717-4
- ccdc78 (coiled-coil domain containing 78): (sarcoplasmic reticulum dilated) AB + MO1-ccdc78 ZDB-PUB-120724-21; (T-tubule dilated) AB + MO1-ccdc78 ZDB-PUB-120724-21; (sarcoplasmic reticulum swollen) AB + MO1-ccdc78 ZDB-PUB-120724-21; 1 more
- mkxa (mohawk homeobox a): (irregular spatial pattern) WT + MO1-mkxa + MO4-tp53 ZDB-PUB-140513-4; (irregular spatial pattern) AB + MO1-mkxa + MO4-tp53 ZDB-PUB-140513-4
- tbx6 (T-box transcription factor 6): (length) tbx6<sa38869/sa38869> ZDB-PUB-201002-172; (shape) tbx6<sa38869/sa38869> ZDB-PUB-201002-172; (disorganized) tbx6<sa38869/sa38869> ZDB-PUB-201002-172; 1 more
- polg2 (polymerase (DNA directed), gamma 2, accessory subunit): (disorganized) polg2<ia304/ia304> ZDB-PUB-240421-1; (mitochondrion decreased mass) polg2<ia304/ia304>; ia301Tg ZDB-PUB-240421-1; (mitochondrial crista increased distance skeletal muscle cell mitochondrial crista) polg2<ia304/ia304> ZDB-PUB-240421-1; 3 more
- lamb2 (laminin subunit beta 2): (sarcolemma broken) lamb2<tm272a/tm272a> ZDB-PUB-090914-39
- slc39a11 (solute carrier family 39, member 11): (disorganized) slc39a11<zju41/zju41> ZDB-PUB-240808-10; (decreased thickness) slc39a11<zju41/zju41> ZDB-PUB-240808-10
- hsp90aa1.1 (heat shock protein 90 alpha family class A member 1, tandem duplicate 1): (nucleus circular) hsp90aa1.1<tm201/tm201> ZDB-PUB-970210-34; (myofibril decreased amount) hsp90aa1.1<tm201/tm201> ZDB-PUB-970210-34; (myofibril disorganized) hsp90aa1.1<tm201/tm201> ZDB-PUB-970210-34; 7 more
- col22a1 (collagen, type XXII, alpha 1): (detached from vertical myoseptum) AB/TU + MO2-col22a1 ZDB-PUB-131119-10
- cdipt (CDP-diacylglycerol--inositol 3-phosphatidyltransferase (phosphatidylinositol synthase)): (junctional sarcoplasmic reticulum membrane decreased distance skeletal muscle cell junctional sarcoplasmic reticulum membrane) cdipt<hsc158/hsc158> ZDB-PUB-200818-16
- mob4 (MOB family member 4, phocein): (sarcomere organization decreased process quality) mob4<pc43/pc43> ZDB-PUB-220624-17; (skeletal muscle thin filament assembly decreased process quality) mob4<pc43/pc43> ZDB-PUB-220624-17; (sarcomere organization decreased process quality) mob4<pc43/pc43> (TU) ZDB-PUB-220624-17; 2 more
- smyd1a (SET and MYND domain containing 1a): (sarcomere disorganized) WT + MO5-smyd1a ZDB-PUB-180115-1
- adss1 (adenylosuccinate synthase 1): (apoptotic) AB + MO2-adss1 ZDB-PUB-160721-2; (apoptotic process increased occurrence) AB + MO2-adss1 ZDB-PUB-160721-2
- chrna1 (cholinergic receptor nicotinic alpha 1 subunit): (Z disc spatial pattern) chrna1<b107/b107> ZDB-PUB-050920-12
- tcap (titin-cap (telethonin)): (mitochondrial crista morphology) AB + MO4-tcap ZDB-PUB-220405-19; (myofibril disorganized) WT + MO3-tcap ZDB-PUB-090819-2; (myofibril disoriented) WT + MO3-tcap ZDB-PUB-090819-2; 3 more
- mstnb (myostatin b): (increased amount) mstnb<zf1027/zf1027> ZDB-PUB-160728-11
- dag1 (dystroglycan 1): (T-tubule malformed) dag1<cl500/cl500> (AB) ZDB-PUB-110214-7; (sarcolemma separated from skeletal muscle cell sarcolemma) dag1<cl500/cl500> (AB) ZDB-PUB-110214-7; (terminal cisterna malformed) dag1<cl500/cl500> (AB) ZDB-PUB-110214-7; 1 more
- lama2 (laminin subunit alpha 2): (dystrophic) lama2<teg15a/teg15a> ZDB-PUB-070427-21; (retracted) lama2<teg15a/teg15a> ZDB-PUB-070427-21; (disorganized) lama2<teg15a/teg15a> ZDB-PUB-151105-1; 8 more
- itga7 (integrin subunit alpha 7): (actin cytoskeleton retracted) WT + MO1-itga7 ZDB-PUB-080429-10; (actin cytoskeleton retracted) WT + MO2-itga7 ZDB-PUB-080429-10
- chrnd (cholinergic receptor nicotinic delta subunit): (acetylcholine-gated channel complex position) chrnd<nia06/nia06> (AB/TU) ZDB-PUB-140801-1
- desma (desmin a): (sarcomere disorganized) desma<ct122aGt/ct122aGt> ZDB-PUB-170214-172; (T-tubule bent) desma<ct122aGt/ct122aGt> ZDB-PUB-170214-172; (broken) desma<sa5/sa5> ZDB-PUB-170214-172; 10 more
- tcp1 (t-complex 1): (skeletal muscle myofibril decreased amount) tcp1<hi3564Tg/hi3564Tg> ZDB-PUB-180111-12
- mir30a (microRNA 30a): (morphology) WT + MO3-mir30a ZDB-PUB-140513-339
- marcksa (myristoylated alanine-rich protein kinase C substrate a): (nucleus increased amount) WT + MO1-marcksa ZDB-PUB-110803-56; (nucleus increased diameter) WT + MO1-marcksa ZDB-PUB-110803-56; (curved) WT + MO1-marcksa ZDB-PUB-110803-56
- styxl2 (serine/threonine/tyrosine interacting like 2): (myofibril disorganized) styxl2<y241Et/y241Et>; s1999tTg (TL) ZDB-PUB-131204-8; (myofibril irregular spatial pattern) styxl2<y241Et/y241Et>; s1999tTg (TL) ZDB-PUB-131204-8
- noc3l (NOC3-like DNA replication regulator): (myofibril structure) noc3l<hi1019Tg/hi1019Tg> ZDB-PUB-090106-2; (myofibril decreased width) noc3l<hi1019Tg/hi1019Tg> ZDB-PUB-090106-2
- rbm24b (RNA binding motif protein 24b): (loose) WT + MO1-rbm24b ZDB-PUB-140830-3; (disorganized) WT + MO1-rbm24b ZDB-PUB-140830-3
- nphs1 (NPHS1 adhesion molecule, nephrin): (nucleus mislocalised) WT + MO1-nphs1 ZDB-PUB-090601-5
- obscnb (obscurin, cytoskeletal calmodulin and titin-interacting RhoGEF b): (myofibril disorganized) EKW + MO2-obscnb ZDB-PUB-060623-5; (striated muscle myosin thick filament disorganized) EKW + MO2-obscnb ZDB-PUB-060623-5; (myofibril orientation skeletal muscle cell) EKW + MO2-obscnb ZDB-PUB-060623-5; 9 more
- exosc8 (exosome component 8): (disorganized) exosc8<cu201/cu201> ZDB-PUB-200613-4
- lrp4 (low density lipoprotein receptor-related protein 4): (neuromuscular junction spatial pattern) lrp4<mi36/mi36>; ml2Tg ZDB-PUB-180622-30; (neuromuscular junction spatial pattern) lrp4<p184/p184>; ml2Tg ZDB-PUB-180622-30
- dmd (dystrophin): (disorganized) dmd<ta222a/ta222a> ZDB-PUB-170214-77; (increased variability of size) dmd<ta222a/ta222a> ZDB-PUB-101004-16; (nucleus mislocalised) dmd<ta222a/ta222a> ZDB-PUB-101004-16; 17 more
- pgm5 (phosphoglucomutase 5): (detached from somite border) WT + MO1-pgm5 ZDB-PUB-140626-2
- map3k20b (mitogen-activated protein kinase kinase kinase 20b): (sarcomere disorganized) map3k20b<zf4005/zf4005> (AB) ZDB-PUB-230712-35; (myofibril disorganized) map3k20b<zf4005/zf4005> (AB) ZDB-PUB-230712-35
- orai1b (ORAI calcium release-activated calcium modulator 1b): (Z disc decreased amount) WT + MO2-orai1b ZDB-PUB-120207-7; (myofibril disorganized) WT + MO2-orai1b ZDB-PUB-120207-7
- tango2 (transport and golgi organization 2 homolog (Drosophila)): (disorganized) tango2<zju504/zju504> (AB) ZDB-PUB-221021-1; (structure) tango2<zju504/zju504> (AB) ZDB-PUB-221021-1; (disorganized) tango2<bwg210/bwg210> ZDB-PUB-230814-51; 1 more
- acta1b: (skeletal muscle myofibril decreased amount) WT + MO1-acta1b ZDB-PUB-180111-12; (skeletal muscle myofibril decreased amount) pc21Tg; pc22Tg + MO1-acta1b ZDB-PUB-180111-12
- actc1b (actin alpha cardiac muscle 1b): (broken) WT + MO1-actc1b ZDB-PUB-150502-3
- tnnt1 (troponin T type 1 (skeletal, slow)): (increased distance skeletal muscle cell) WT + MO2-tnnt1 ZDB-PUB-200124-6; (disorganized) WT + MO2-tnnt1 ZDB-PUB-200124-6
- smyd2a (SET and MYND domain containing 2a): (sarcomere disorganized) WT + MO1-smyd2a ZDB-PUB-120727-22; (Z disc disorganized) WT + MO1-smyd2a ZDB-PUB-120727-22; (I band disorganized) WT + MO1-smyd2a ZDB-PUB-120727-22; 5 more
- exosc9 (exosome component 9): (disorganized) exosc9<cu202/cu202> ZDB-PUB-200613-4
- apobec2b (apolipoprotein B mRNA editing enzyme catalytic subunit 2b): (increased length) AB + MO1-apobec2b ZDB-PUB-100511-4
- rbm24a (RNA binding motif protein 24a): (loose) WT + MO1-rbm24a ZDB-PUB-140830-3; (disorganized) WT + MO1-rbm24a ZDB-PUB-140830-3
- pomt1 (protein-O-mannosyltransferase 1): (increased area) pomt1<sa14667/sa14667> (AB) ZDB-PUB-240126-13; (sarcomere misaligned with skeletal muscle cell sarcomere) pomt1<sa14667/sa14667> (AB) ZDB-PUB-240126-13; (muscle tendon junction decreased distribution) pomt1<sa14667/sa14667> (AB) ZDB-PUB-240126-13; 13 more
- mbnl2 (muscleblind-like splicing regulator 2): (sarcoplasmic reticulum disorganized) WT + MO1-mbnl2 ZDB-PUB-110214-19; (myofibril disorganized) WT + MO1-mbnl2 ZDB-PUB-110214-19; (sarcomere decreased length) WT + MO1-mbnl2 ZDB-PUB-110214-19; 3 more
- gmppb (GDP-mannose pyrophosphorylase B): (disorganized) AB/TU + MO1-gmppb + MO4-tp53 ZDB-PUB-210515-7; (disorganized) AB + MO1-gmppb ZDB-PUB-220111-17; (sparse) WT + MO1-gmppb ZDB-PUB-130709-76; 3 more
- pcyt2 (phosphate cytidylyltransferase 2, ethanolamine): (myofibril decreased size) AB + CRISPR2-pcyt2 ZDB-PUB-230322-34; (myofibril decreased size) AB + CRISPR1-pcyt2 ZDB-PUB-230322-34
- pink1 (PTEN induced kinase 1): (mitochondrion deformed) pink1<sh397/sh397>; cms1Tg (AB) ZDB-PUB-190925-8; (mitochondrion decreased volume) pink1<sh397/sh397>; cms1Tg (AB) ZDB-PUB-190925-8
- myod1 (myogenic differentiation 1): (morphology) WT + MO4-tp53 + MO6-myod1 ZDB-PUB-140513-4
- popdc1 (popeye domain cAMP effector 1): (extracellular matrix absent) popdc1<icl1/icl1> (AB) ZDB-PUB-151208-1; (muscle tendon junction morphology) AB + MO3-popdc1 + MO4-popdc1 ZDB-PUB-151208-1
- spns1 (SPNS lysolipid transporter 1, lysophospholipid): (regulation of membrane permeability decreased process quality) spns1<hi891Tg/hi891Tg> ZDB-PUB-211130-12
- unc45b (unc-45 myosin chaperone B): (sarcomere structure) AB + MO1-unc45b ZDB-PUB-061229-29; (myofibril disorganized) unc45b<sb60/sb60>; zf13Tg (AB) ZDB-PUB-100511-4
- cemip2 (cell migration inducing hyaluronidase 2): (detached from trunk musculature muscle tendon junction) cemip2<sk38/sk38> ZDB-PUB-160730-5; (detached from trunk musculature) cemip2<sk38/sk38> ZDB-PUB-160730-5
- myog (myogenin): (nucleus absent) myog<kg125/kg125> (TL) ZDB-PUB-181014-2
- ruz: (myofibril collapsed) ruz<tk258/tk258> (TL) ZDB-PUB-070813-8; (sarcomere disorganized) ruz<tk258/tk258> (TL) ZDB-PUB-070813-8; (nucleus shape) ruz<tk258/tk258> (TL) ZDB-PUB-070813-8; 1 more
- cct8 (chaperonin containing TCP1, subunit 8 (theta)): (skeletal muscle myofibril decreased amount) cct8<mn30Gt/mn30Gt> ZDB-PUB-180111-12
- mybpc2b (myosin binding protein Cb): (decondensed) TU + MO2-mybpc2b ZDB-PUB-160330-7; (increased variability of size) TU + MO2-mybpc2b ZDB-PUB-160330-7; (actin filament decreased length) TU + MO2-mybpc2b ZDB-PUB-160330-7; 1 more
- mef2ca (myocyte enhancer factor 2ca): (myofibril decreased diameter) mef2ca<tn213/tn213> (TU) ZDB-PUB-131119-31
- cct4 (chaperonin containing TCP1, subunit 4 (delta)): (Z disc decreased amount) cct4<pc34/pc34> ZDB-PUB-180111-12; (skeletal muscle myofibril decreased amount) cct4<pc34/pc34> ZDB-PUB-180111-12; (spatial pattern) cct4<pc34/pc34> ZDB-PUB-180111-12
- myof (myoferlin): (mitochondrion morphology) WT + MO1-myof ZDB-PUB-190713-4
- cct2 (chaperonin containing TCP1, subunit 2 (beta)): (skeletal muscle myofibril decreased amount) cct2<hi1269Tg/hi1269Tg> ZDB-PUB-180111-12
- ddx27 (DEAD-box helicase 27): (nucleolus spatial pattern) ddx27<zf3030/zf3030> ZDB-PUB-180711-10; (fibrillar center spatial pattern) ddx27<zf3030/zf3030> ZDB-PUB-180711-10; (nucleolus increased size) ddx27<zf3030/zf3030> ZDB-PUB-180711-10; 1 more
- dpf3 (double PHD fingers 3): (sarcomere disorganized) WT + MO1-dpf3 ZDB-PUB-080908-6
- cct3 (chaperonin containing TCP1, subunit 3 (gamma)): (Z disc decreased amount) cct3<sa1761/sa1761> ZDB-PUB-180111-12; (Z disc malformed) cct3<sa1761/sa1761> ZDB-PUB-180111-12; (sarcomere organization decreased process quality) cct3<sa1761/sa1761> ZDB-PUB-180111-12; 3 more
- mtm1 (myotubularin 1): (separated from skeletal muscle cell) WT + MO1-mtm1 ZDB-PUB-090217-12; (T-tubule morphology) WT + MO3-mtm1 ZDB-PUB-100420-43; (T-tubule disorganized) WT + MO1-mtm1 ZDB-PUB-090217-12; 20 more
- stac3 (SH3 and cysteine rich domain 3): (curled) stac3<biu103/biu103> (AB) ZDB-PUB-241127-26; (T-tubule decreased amount) stac3<mi34/mi34> ZDB-PUB-170712-3; (disorganized) stac3<biu103/biu103> (AB) ZDB-PUB-241127-26; 3 more
- six1b (SIX homeobox 1b): (apoptotic process increased process quality) WT + MO4-six1b ZDB-PUB-140513-339
- cavin4b (caveolae associated protein 4b): (has extra parts of type skeletal muscle cell caveola) cavin4b<s983/s983> ZDB-PUB-160614-5; (T-tubule malformed) cavin4b<s983/s983> ZDB-PUB-160614-5; (T-tubule organization decreased process quality) cavin4b<s983/s983> ZDB-PUB-160614-5; 7 more
- zbtb42 (zinc finger and BTB domain containing 42): (atrophied) WT + MO1-zbtb42 ZDB-PUB-140728-23; (disorganized) WT + MO1-zbtb42 ZDB-PUB-140728-23; (skeletal muscle myofibril disorganized) WT + MO1-zbtb42 ZDB-PUB-140728-23; 5 more
- myo18b (myosin XVIIIB): (nucleus circular) myo18b<to27c/to27c> ZDB-PUB-970210-34; (M band absent) myo18b<to27c/to27c> (AB) ZDB-PUB-161124-8; (Z disc absent) myo18b<to27c/to27c> (AB) ZDB-PUB-161124-8; 3 more
- bag3 (BAG cochaperone 3): (broken) WT + MO4-bag3 ZDB-PUB-141003-4; (sarcolemma has extra parts of type skeletal muscle cell autophagosome) bag3<mnu10/mnu10> (TL, TU) ZDB-PUB-201009-7; (broken) WT + MO3-bag3 + MO4-bag3 ZDB-PUB-141003-4; 6 more

Further genes annotated to more specific terms (116):
iqce sufu ik crk trappc11 shha grk3 ambra1a rapsn crkl tpm3 dmrt2b gpc4 tnnt3b smpx atp2a1 ache larp6a ambra1b cdon akap12b prdm1a ift88 gja2 tgfbi
tnnt3a lamc3 nup88 col15a1a dock1 dnajb6b vangl2 ppargc1a carm1 drc4 ppp2r2d arrb2b dul disp1 lamc1 ryr3 prkn spast gli2a tnni2a.4 dok7b meox1 flncb actn2b cacna1ab
mir3906 park7 smyhc1 tnpo1 lamb1a igf1rb dldh blzf1 smad4a gfpt1 smn1 tmod4 mymx flnca cdh2 jam3b jam2a flii mibp2 stk36 ryr1b smyd1b celsr1a hspb9l selenon
dock5 lbx2 plekho1b ryr1a mybpc1 sox6 lurap1 hel mylpfa rnf213a cd38 mpv17 ptch1 igf1ra las1l cdkn1ca mir214a chrne ip6k2a ptch2 tnnt2c arhgef28a boc tpcn2 col15a1b
ripply1 myo18ab pgam2 prmt5 tm4sf5 cdh15 naca mtmr8 hhip kif7 tnnt2d pop dnm1a qkia smo mir30e-2
